Set: kir2ds4
Organism: Homo sapiens
Source: Harmonizome dataset GeneRIF Biological Term Annotations
Set type: biological term
Association: gene-biological term associations from literature-supported statements describing functions of genes
Measurement: association by literature curation
killer cell immunoglobulin-like receptor, two domains, short cytoplasmic tail, 4. Killer cell immunoglobulin-like receptors (KIRs) are transmembrane glycoproteins expressed by natural killer cells and subsets of T cells. The KIR genes are polymorphic and highly homologous and they are found in a cluster on chromosome 19q13.4 within the 1 Mb leukocyte receptor complex (LRC). The gene content of the KIR gene cluster varies among haplotypes, although several "framework" genes are found in all haplotypes (KIR3DL3, KIR3DP1, KIR3DL4, KIR3DL2). The KIR proteins are classified by the number of extracellular immunoglobulin domains (2D or 3D) and by whether they have a long (L) or short (S) cytoplasmic domain. KIR proteins with the long cytoplasmic domain transduce inhibitory signals upon ligand binding via an immune tyrosine-based inhibitory motif (ITIM), while KIR proteins with the short cytoplasmic domain lack the ITIM motif and instead associate with the TYRO protein tyrosine kinase binding protein to transduce activating signals. The ligands for several KIR proteins are subsets of HLA class I molecules; thus, KIR proteins are thought to play an important role in regulation of the immune response. [provided by RefSeq, Jul 2008] (NCBI Entrez Gene Database, 3809)

Genes (12):
HLA-C, KIR2DL1, KIR2DL2, KIR2DL3, KIR2DS2, KIR2DS4, KIR2DS5, KIR3DL1, KIR3DL2, KIR3DS1, KLRC2, KLRK1
